Compound: TENIDAP
Species: Homo sapiens
Database: Probes & Drugs

Targets (6):
- PTGS1 (prostaglandin-endoperoxide synthase 1): biochemical pActivity 7.09
- KMT2A (lysine methyltransferase 2A): biochemical pActivity 4.75
- PTGS2 (prostaglandin-endoperoxide synthase 2): biochemical pActivity 5.54
- MEN1 (menin 1): biochemical pActivity 4.75
- HTT (huntingtin): biochemical pActivity 4.95
- KCNJ4 (potassium inwardly rectifying channel subfamily J member 4): agonist; biochemical pActivity 6.14
